Organism: Xenopus laevis
Source: Gene Ontology annotations
Aspect: molecular function
Evidence codes: IEA electronic annotation

Genes annotated directly (1):
- hacl1.L: enables, IEA

GO term: 2-hydroxyacyl-CoA lyase activity
Catalysis of the reaction: a 2-hydroxy fatty acyl-CoA = a fatty aldehyde + formyl-CoA. The reaction acts on 2-hydroxy-3-methyl-branched fatty acyl-CoA and 2-hydroxy-long-chain fatty acyl-CoA.
Identifier: GO:0106359
Parent terms: is a aldehyde-lyase activity
